# 3-methylcrotonyl-CoA carboxylase 2 deficiency

Organism: Homo sapiens
Source: Rat Genome Database disease ontology annotations
Evidence codes: EXP inferred from experiment; IAGP association of genotype and phenotype

A 3-Methylcrotonyl-CoA carboxylase deficiency that has material basis in homozygous or compound heterozygous mutation in the gene encoding the beta subunit of 3-methylcrotonyl-CoA carboxylase on chromosome 5q13.

Genes annotated directly (1):
- MCCC2 (methylcrotonyl-CoA carboxylase subunit 2): EXP from CTD; IAGP from ClinVar; IAGP from OMIM; 20 more

Identifier: DOID:0080580
Synonyms: 3 alpha methylcrotonyl-coa carboxylase 2 deficiency; 3 alpha methylcrotonylglycinuria 2; 3-methylcrotonylglycinuria II; MCC2D; MCC2 deficiency; MCCC2-RELATED DISORDER
Parent terms: is a 3-methylcrotonyl-CoA carboxylase deficiency
